Set: mesopallium
Species: Homo sapiens
Database: Harmonizome dataset TISSUES Text-mining Tissue Protein Expression Evidence Scores
Set type: tissue
Association: protein-tissue associations from automated text-mining of biomedical literature
Measurement: association by text-mining

Genes (38):
GABRA5, LMO3, FBF1, EIF2B5, PORCN, LSAMP, LHX9, MEA1, YWHAE, SLC17A6, GRIN2B, EGR1, ARC, CAMK2G, LHX2, PSAP, CLEC3B, SGPL1, PVALB, APEH, FOS, MAP2, CALB2, KCNJ11, SDF4,
CCK, SULT2A1, SLC1A2, MAP4, AR, HCRT, TAP1, DCX, GRIA1, RBFOX3, TNC, SLC2A1, DBH
